# GO0042166 acetylcholine binding

Organism: Mus musculus
Source: miEAA, miRWalk GO mature

microRNAs (2):
- mmu-miR-324-3p
- mmu-miR-7b-5p
